Organism: Rattus norvegicus
Source: Gene Ontology annotations
Aspect: biological process
Evidence codes: IBA biological aspect of ancestor; IEA electronic annotation; IMP mutant phenotype; ISO sequence orthology; ISS sequence or structural similarity

Genes annotated directly (17):
- Bcl2a1 (BCL2-related protein A1): involved in, IBA
- Gdap1 (ganglioside-induced differentiation-associated-protein 1): involved in, IBA; IEA; ISO
- Bax (BCL2 associated X, apoptosis regulator): acts upstream of or within, ISO | involved in, ISS; IBA; ISO
- Mcl1 (MCL1 apoptosis regulator, BCL2 family member): involved in, IBA
- Afg3l1 (AFG3 (ATPase family gene 3)-like 1): involved in, IEA
- Afg3l2 (AFG3 like matrix AAA peptidase subunit 2): acts upstream of or within, ISO | involved in, IEA
- Pld6 (phospholipase D family, member 6): involved in, ISO
- Dram1 (DNA-damage regulated autophagy modulator 1): acts upstream of or within, ISO
- Thg1l (tRNA-histidine guanylyltransferase 1-like): involved in, ISS; ISO
- Mfn1 (mitofusin 1): acts upstream of or within, ISO | involved in, IEA; ISS; IBA; ISO
- Parl (presenilin associated, rhomboid-like): involved in, ISO
- Mfn2 (mitofusin 2): acts upstream of or within, ISO | involved in, IMP PMID:14561718; IEA; ISS; IBA; 1 more
- Miga1 (mitoguardin 1): involved in, IEA; IBA; ISO
- Trabd (TraB domain containing): involved in, ISO
- Miga2 (mitoguardin 2): involved in, IEA; IBA; ISO
- Opa1: acts upstream of or within, ISO | involved in, ISS; IBA; ISO
- Bak1 (BCL2-antagonist/killer 1): acts upstream of or within, ISO

Genes annotated directly: involved in, IEA; ISO (6):
Sirt3 Usp30 Fundc1 Rcc1l Chchd3 Nme3

Shown not to apply (2):
- Mief1: involved in, ISO
- Mief2: involved in, ISO

Further genes annotated to more specific terms (3):
- Mims1
- Oma1 (OMA1 zinc metallopeptidase)
- Stoml2 (stomatin like 2)

GO term: mitochondrial fusion
Merging of two or more mitochondria within a cell to form a single compartment.
Identifier: GO:0008053
Synonyms: mitochondrion fusion
Parent terms: is a mitochondrion organization; is a organelle fusion
Child terms with annotated genes: stress-induced mitochondrial fusion (2); mitochondrial outer membrane fusion (1); mitochondrial inner membrane fusion (3)
